Organism: Homo sapiens
Source: miEAA, miRTarBase mature

microRNAs (5):
hsa-miR-29b-3p, hsa-miR-767-5p, hsa-miR-335-5p, hsa-miR-29c-3p, hsa-miR-29a-3p

microRNA set: COL10A1
